Set: Nonimmune hydrops fetalis (HP:0001790)
Species: Homo sapiens
Database: Enrichr library Human Phenotype Ontology
Set type: genes associated with a phenotype
Resource: http://www.human-phenotype-ontology.org/

Genes (9):
- ALG1 (ALG1 chitobiosyldiphosphodolichol beta-mannosyltransferase)
- PKLR (pyruvate kinase L/R)
- COL1A1 (collagen type I alpha 1 chain)
- FLT4 (fms related receptor tyrosine kinase 4)
- PMM2 (phosphomannomutase 2)
- LBR (lamin B receptor)
- COL1A2 (collagen type I alpha 2 chain)
- SOX18 (SRY-box transcription factor 18)
- GBA1 (glucosylceramidase beta 1)
